Organism: Homo sapiens
Source: Harmonizome dataset CCLE Cell Line Gene Expression Profiles
Set type: cell line
Association: gene-cell line associations by differential expression of gene across cell lines
Measurement: gene expression by microarray

High expression (608):
CALY, CAMK2B, LGALS13, AHI1-DT, AACS, ZFP69B, LNX2, TRIT1, SRSF10, AKR7A2, LOC286114, KSR2, ADCYAP1, AFG3L2, SCN3A, ZNF664, ZNF684, NOD1, COG3, NASP, RTL6, PPIA, LOC400099, H2AZ2, GPR180,
ANKRD65, KBTBD12, BMP8B, LOC100129935, IGSF22, PSMA5, TRNAU1AP, CCDC24, UBE3B, AKR7A3, MMAB, SERGEF, FAXDC2, YTHDF2, ITPRID1, C11orf58, SMAP2, ZMPSTE24, ZFP69, MED4, FYB2, RLF, C1orf210, TMEM61, RAP2A,
SPAG11B, KLK15, LOC284294, DNAI2, KIAA0087, MOAP1, LOC100506098, KATNAL2, FAAH2, WFDC10A, VPS36, MTCH2, POU4F1, UBE2J2, LOC100506730, MTFR1L, GNRH2, OXCT1, HSBP1, RAB3B, ACAP3, AVPR1A, CHST1, ZMYM2, LAMTOR3,
CYCS, SPEN-AS1, CLNK, SNHG14, CCDC33, RIMKLA, COL22A1, SCN7A, THAP7-AS1, MPHOSPH8, TEX101, NTHL1, PARK7, KCNK10, DDC, IFT140, CBY1, RBBP4, KBTBD6, BAIAP3, ATAD3C, ZSWIM5, BEST4, ATP5F1A, TMEM176B,
SALL3, RIIAD1, SFTPB, ADCY5, RCBTB1, ZNF214, RBBP8, RNF183, SAP18, LOC145837, TPT1, TFDP1, LRRC63, ATP6V0B, SRD5A1, FAM110C, SEC11C, MCF2L-AS1, CPT2, FAM90A1, CLIC6, DEAF1, PHC2, ING1, LOC441204,
SPIN4, GNA14, OR51E2, ZNF620, RELCH, DNALI1, MFSD2A, ZMAT4, MICU2, NUP58, TMEM125, TFF3, HSPH1, POLR1D, UPF3A, PROSER1, SYNJ2BP, RASSF10, NHLRC3, SGSM1, LOC100505920, FAM167A-AS1, CALCA, ESPN, KTI12,
GCK, EXO5, CCDC14, TMEM176A, PFKFB2, NCKIPSD, SHISAL1, LOC645321, RLIG1, CKAP2, LOC100507353, NUDT14, TGDS, SHISA2, RNF34, CHRM4, SELENOF, DNAJC11, RNF186, ODAD3, GIPC2, CBX6, MCF2L, CIMAP3, MMP26,
GUSBP1, CYB5R5, PGM5, MYCL, ERICH5, FGF14, SMC2, DNAJC12, ARHGEF10L, TRIM68, PROX1-AS1, WDR25, ADCY1, USP27X, MPG, ANXA13, TIMM21, CA6, LCN15, PPP1R3E, NALF1, ATXN2, CACNA1A, RBM26, GUCY1B2,
PRSS27, IL17RB, CISD2, MEAF6, LOC440981, SYN3, BMAL1, NSG2, DOK6, FOXE3, PPM1B, CACNA1E, SOX1, ST8SIA3, FGF12, MS4A8, SREBF2, LEFTY1, DBH, SYT4, EXOSC8, KCNH5, NAA16, UBE2N, TRPM2,
HECTD4, CRISP3, CNKSR3, KCND2, MCTP1, PPARGC1A, ACYP1, MMP11, SF3A1, BMP8A, TXLNA, DLL4, ATP6V0D1, FRY, TTC28-AS1, ABLIM2, ICMT, KBTBD7, PDZRN3, THAP4, CLCA1, KCNMB2, ADAM28, CEL, CYB5A,
PPP1R36, CDH16, NUDC, NPPA, CLDN18, PLA2G6, FGF9, HDHD2, DNAJC3-DT, ONECUT2, ENOPH1, TBC1D15, SST, TMEM59, DLEU2, ST18, CNOT2, SUDS3, DLL1, FAM222A, SUCLA2, SERBP1, TRIM44, MRTFB, CCL19,
SCGN, FAAH, USP12, NWD2, C4orf54, SLC7A14, FAM3B, SCOC, SLC35D3, MCAT, CRYBA2, C1orf52, TRPM8, AKR1A1, FOXJ1, ASRGL1, L3MBTL4, RAB33B, FBLN7, TCF12, HCN4, FAM13A, GNGT1, PLXNA2, RPS19BP1,
HOOK1, CADPS, PRSS36, MAGEA1, SCIN, DLEU1, TUSC3, ANKUB1, NR0B2, PI4KA, JMJD7, LFNG, REC8, MUTYH, DPY19L2, EFCC1, PARP3, GLS2, BTF3L4, KLRC3, THPO, ZNF24, PRR18, ATAD3A, ESPL1,
CORO7, HS2ST1, KLK12, UNC119B, ARGLU1, CRHR2, ICA1, PTPN3, GLDN, MANEAL, FGD5-AS1, TSN, SFTA3, RAC1, PRMT6, TCEAL8, CHN2, WASF3, CXXC4, KLHL2, NHS, ANKRD6, RIC3, ERICH3, MEOX2,
C2orf15, GPBAR1, TRIM46, NT5DC3, DTNA, GATC, KCTD12, SIX2, HMGCL, HOXA10, ACADM, NFYB, METTL3, CYB5R1, B3GLCT, C7orf57, UBR7, LOC284578, LRRC47, LRRC42, PWAR5, SRSF4, MAN1C1, AP5M1, FBXW7,
CTNNBIP1, NARS1, SLC38A11, CDH7, PRUNE2, ST13, AP1B1, ENOX1, ITLN1, DCUN1D2, MVK, GGCT, KCTD17, LCOR, NGB, CCNT2, ALG5, ADAM1A, EFCAB6, SV2B, IP6K3, KCNH8, MARK1, KL, NBEA,
EIF4E3, CHGA, NAIF1, MCCC1, IRAK3, KNTC1, ENO3, RIMBP2, SLC51B, POMC, ATP6V1A, ATPAF1, HPCAL4, GRAMD2A, RGS7, ZNF511, KIF1A, KCNJ6, FFAR2, MB, RFX6, RUNX1T1, PUM1, CADPS2, UTP14C,
RAB3IP, GTF3A, LINC00261, SAXO5, LTF, RASAL1, FAM178B, PITHD1, ABAT, SALL2, PPP1R14D, MIER1, POU2AF3, SOAT2, LINC00515, KCNH6, RIOK3, CDKN2C, PRKAB1, TTC32, DOP1B, YARS1, KIAA1210, DFFB, PLA2G12B,
PHACTR4, LEMD3, RIBC2, AVIL, CBX3, RSPH4A, TMEM121B, PRDM15, MTMR7, HABP2, MED8, KDF1, CBR4, DGCR2, ASCL1, MTMR9LP, SPATA6L, NAXD, SDR39U1, BSN, ZC2HC1C, IMMP1L, PDIK1L, INO80E, CUL4A,
RTBDN, MBIP, CFAP95, MICOS10, FANCL, HEPACAM2, CRYM, FBXO21, WDR24, PRMT8, BMX, ANKRD10, GPHN, UNC80, TFCP2L1, PPM1H, SRSF11, OVGP1, SPMIP6, PPP1R8, ENOSF1, SYT13, SLC25A21, CEP104, SLCO3A1,
PROM1, MAPKAPK5, GRIK3, DSCAM, FOXA2, PITPNB, RASA3, TMEM116, SMDT1, CBFA2T2, MLXIP, LMO3, SFTPA2, MACC1, CLK1, KCNJ11, USP1, MTERF2, NMNAT1, ACAD10, PCDH8, PDSS2, DPP10, NKAIN2, OR5L2,
RFXAP, CCNL2, LCN10, SEMA3E, TOX3, AIRIM, OGDHL, IZUMO4, IP6K2, BRAP, CBX3P2, TMEM53, SMAD4, SMC1A, SPTSSA, CNTNAP5, LPGAT1, KCNH2, RBM20, NUDT15, TMEM132D, SLIT1, NPTXR, GRIPAP1, CNTN4,
TMEM63C, EIF1AX, TM6SF1, OPRD1, NHLH2, XCL1, PLEKHJ1, MTURN, COLEC11, COL6A6, FFAR4, DYDC2, PIP4P1, DUSP26, MDH1B, SOBP, HAGLR, CFAP92, CACNA1D, DGKB, ANGEL1, NDUFA6, FBXL15, KHDRBS2, SKAP2,
SEPSECS, TMEM38B, DMRT2, TUBGCP3, ERG28, KIAA2013, SACK1E, WDR49, NAT16, NUP42, LY6G5C, TMTC4, SRRM1, DMAP1, CFAP276, INPP5J, WDR17, IFT54, SLC38A3, CCDC88C, VAPA, GOLGA2P5, LNX1, FREM2, TPD52,
SRRM4, LRRIQ3, PLA2G1B, ZMIZ2, SPTB, UFM1, ARHGAP19-SLIT1, CDC42

Low expression (475):
SLC2A4, CTNNA1, SIL1, SAR1A, TRIP10, DMRTA1, MARK4, LOC100507507, S100A1, GPR45, ACTG2, SLC25A16, FHIP2A, ERCC1, RGS19, KCNS1, SPI1, LOC100130938, LOC100506172, MDGA1, WDR46, ANKRD40, DHX16, GPR32, COL19A1,
TMUB2, CDK7, WDR41, GUCA2B, GJD2, LILRB4, SIX5, CNN2, CAMK2G, TP53TG5, SLC18A3, MIR497HG, SSX5, NELFE, RPP40, CRYGC, RHBDF2, MARCHF2, NR1H2, ABCC1, XYLT2, ERVW-1, CEP43, TDRD5, ST6GALNAC6,
IQSEC2, LRRC36, LOC100126784, FAM78A, SLCO1B1, CDC27, NANOS3, TNNI3, IFNGR1, SKIC2, MRGBP, RECQL5, HTR4, SGK2, GRB2, HES7, PSMC4, MAP3K10, ESRG, CLEC12B, YIF1B, ZNRD2, TTC1, OR6B1, TPM4,
TPCN2, TMSB10, REST, AMFR, PSMD12, PAX2, CIDEA, LINC02875, TNK1, LOC100268168, LMBR1L, PACS1, PKNOX2, PRSS58, MARCO, SLITRK2, POLN, CST5, CDK20, TEFM, KCNH4, MIR1915HG, HELZ2, PIK3R5, NATD1,
CSNK2A2, EMX2, ZNF419, CD5, SMG8, ALDH18A1, PCDHB11, ZNF536, TMEM138, LOC100505555, MT4, FOXI1, SLC36A1, PHETA1, PDX1, PHF1, WNT7A, ALG8, NCS1, PLEKHO2, GPX4, CNN1, GLUD2, NOSIP, PHLDB3,
URI1, LRCH2, MYO9B, TCTN3, KIAA1755, TAGLN2, USH1G, IQCF6, NRBP1, VENTXP1, JAK3, IL16, TRAV23DV6, ZBTB9, TCOF1, SAP30BP, PRDX6, MRAP, PLCG1, DLK2, ADPRM, WNT3, POFUT3, NOTCH1, TACO1,
BYSL, EPHA1, AP2B1, TMPRSS12, EEF1D, DYNLL2, RTP1, BCL7C, C19orf53, ZCRB1, LINC01023, ADAM11, SYNGAP1, CCN6, ZNF771, STX8, ANKDD1A, PFDN4, CPA1, POSTN, VMP1, CRYGB, CD2, CWC15, GLO1,
UNC119, FLJ30679, LAMB2P1, UBE2Z, LAMC3, LRRC23, COG7, ROS1, FSHB, RILPL1, KCNK4, H1-7, PEPD, PSMB3, DPH3P1, BLVRB, SEL1L2, FTSJ3, CDYL, MED7, SNF8, RUVBL2, BTNL8, FHL3, EFNA4,
SERPIND1, RTCA, DKK4, DNAJC2, SLC7A9, NT5C3B, PIWIL2, BCKDK, LOC646214, MT1X, CALCRL, TMEM120A, ESAM, UQCC3, FGF20, PIK3CB, A2ML1, LHFPL4, TNFAIP8, PADI1, VASP, CD160, STK17B, DUSP14, BEND2,
ZNF217, PRR29, ZDHHC24, FADD, SFRP2, USP35, SRA1, LIM2, SFT2D1, GSK3A, RFXANK, FEZ2, DNAJC27-AS1, TMEM256, CD300LF, POLR1H, VAT1, MRPL43, RPA4, NPHP3, AK8, DAOA, PGK2, WNT2, GZMH,
TRIM65, CBY2, PBX2, SLC5A5, PPARD, SLC24A2, COIL, RABEPK, RHOG, ICAM5, NDOR1, LOC100507330, POFUT2, ABCF3, GRIA1, FBXO6, EXOSC1, PJA1, TRIM5, TYRO3, BLOC1S3, NPLOC4, LNPEP, UPK2, TBX20,
EPB42, GRID1, MAP2K2, DOK2, C8G, CRLF3, KLHL17, EPO, ECD, MSN, STARD3, SLC35E1, DCUN1D1, LSAMP-AS1, ANAPC11, FMO4, POP4, LOC151760, VTI1A, KCTD21, RXFP2, DHDH, NMUR2, PTRH2, UBTD1,
PLCD3, CUBN, C16orf89, HSPA4, SMURF2, SLC19A1, LINC00545, MYO1F, LSM11, RPL23AP32, UNC13D, LYRM9, KCNJ15, EPYC, CDC23, SCARF1, C2orf80, HOXB13, SNORD104, MRPL22, ZFAND3, NRG4, GM2A, MRPL27, HARS2,
LGALS1, HSPBP1, GBGT1, CSNK1A1P1, NPY1R, TMEM161A, COMP, FAM171A2, RBMS2, WAPL, CNGB3, C20orf141, RHCG, ANXA6, C9orf50, RNF169, ACER3, LINC01553, P3H2, MGAT1, CD79A, GK2, SCGB2B2, BTN2A1, CWF19L2,
GLIPR1L1, METRNL, SWT1, FZD7, JRKL, NAT9, MRPL4, WBP1L, ADORA2A-AS1, RILP, TMEM126A, ZBTB4, ZDHHC8, GBP5, ANKRD52, PRPSAP1, SAT2, CRLF1, MIER2, ACACB, ZCCHC9, LMLN, CWC25, CBL, XXYLT1,
LINC00410, CCK, GATA4, NUP210P1, RNF145, SORBS3, INTS13, IL36A, FNDC1, CCDC102A, STK17A, OAF, EPHB4, TCF3, CD276, LINC00313, CD72, PIGB, TGM4, ARHGEF1, ZNF750, ATOSB, SDS, GOSR2, KEL,
IGHMBP2, GEMIN5, FDXACB1, PSME3, SNHG4, PFDN1, YJEFN3, INSL4, MFGE8, FZD2, RAB3IL1, NCBP2, ZNF383, SNX11, TIAL1, SLC4A3, GAPVD1, MYOZ2, RDH16, LRRC25, SENP6, SPATA18, CERS2, AMHR2, MAP3K19,
GLRA2, DDX52, NIPAL4, VSIG10L, NADSYN1, NQO2, MYRF, OSBPL5, NCLN, ASIC1, FBXL12, IGHV4-34, PRKCQ, HPD, SPRR2A, SIGLEC6, CSDC2, PPFIA1, TK1, HIGD1B, AIF1, TTC22, INVS, MBOAT7, BTRC,
MXRA7, AGTRAP, NR1H4, STAT2, ITGAX, CD7, ZNF526, OXR1, ERCC8, CUL7, IL3RA, SLC45A3, CPNE3, CXCR3, HDDC2, RCN3, ADRA1B, ZNF717, SLC30A2, NMD3, HCK, RAB5C, PRCP, KCNK15, HPCA

Gene list: COLO668
disease: carcinoma, oat cell (Cell Line Ontology, CLO_0002549)
